# voltage-gated potassium channel activity

Organism: Caenorhabditis elegans
Source: Gene Ontology annotations
Aspect: molecular function
Evidence codes: IBA biological aspect of ancestor; IDA direct assay; IEA electronic annotation; ISS sequence or structural similarity

Enables the transmembrane transfer of a potassium ion by a voltage-gated channel. A voltage-gated channel is a channel whose open state is dependent on the voltage across the membrane in which it is embedded.

Genes annotated directly (4):
- egl-2 (Potassium voltage-gated channel protein eag): enables, IEA; IBA
- kqt-2 (Ion transport domain-containing protein): enables, IEA; ISS PMID:15797864
- slo-1 (BK channel;Calcium-activated potassium channel slo-1): enables, IDA PMID:21148004
- kqt-1 (Potassium voltage-gated channel subfamily KQT member 5): enables, IEA; IBA

Genes annotated directly: enables, IEA (14):
- egl-36 (Potassium voltage-gated channel protein egl-36)
- exp-2 (BTB domain-containing protein)
- kqt-3 (Potassium voltage-gated channel subfamily KQT member 1)
- kvs-1 (BTB domain-containing protein)
- kvs-2 (BTB domain-containing protein)
- kvs-3 (BTB domain-containing protein)
- kvs-4 (BTB domain-containing protein;putative voltage-gated potassium channel subunit kvs-4)
- kvs-5 (BTB domain-containing protein)
- shk-1 (Potassium voltage-gated channel protein shk-1)
- shl-1 (BTB domain-containing protein)
- shw-1 (BTB domain-containing protein)
- shw-3 (BTB domain-containing protein)
- tax-4 (Cyclic nucleotide-gated channel)
- unc-103 (Cyclic nucleotide-binding domain-containing protein;Potassium voltage-gated channel unc-103)

Further genes annotated to more specific terms (51):
twk-23, twk-39, twk-4, twk-26, twk-44, twk-32, twk-1, twk-30, egl-23, irk-3, twk-36, twk-3, twk-6, sup-9, twk-10, twk-11, twk-21, twk-13, twk-14, twk-31, irk-2, twk-2, twk-25, twk-47, twk-40,
twk-46, twk-28, slo-2, unc-36, twk-49, unc-58, twk-12, twk-9, twk-37, twk-7, twk-24, twk-35, twk-33, twk-18, twk-22, B0310.1, twk-45, irk-1, twk-5, twk-42, twk-48, twk-29, twk-34, twk-16, twk-8,
twk-43

Identifier: GO:0005249
Synonyms: voltage gated potassium channel activity; voltage-dependent potassium channel activity; voltage-gated potassium ion channel activity; voltage-sensitive potassium channel
Parent terms: is a potassium channel activity; is a voltage-gated monoatomic cation channel activity
Child terms with annotated genes: inward rectifier potassium channel activity (5); delayed rectifier potassium channel activity (5); outward rectifier potassium channel activity (50)
